supernumerary teeth
Mus musculus (genes given as human orthologs), Harmonizome dataset MPO Gene-Phenotype Associations

The presence of a supernumerary, i.e., extra, tooth or teeth. (Human Phenotype Ontology, HP_0011069)

Link: http://www.informatics.jax.org/searches/Phat.cgi?id=MP:0004033
Set type: phenotype
Association: gene-phenotype associations from phenotyping studies of knockout mice
Measurement: association by various assays depending on phenotype

Genes (10):
SOSTDC1, IFT88, SPRY4, EDA, OSR2, RPS6KA3, LRP4, SPRY2, EDAR, SP6
